# erythroleukemia cell line

Organism: Homo sapiens
Source: Harmonizome dataset TISSUES Text-mining Tissue Protein Expression Evidence Scores
Set type: tissue
Association: protein-tissue associations from automated text-mining of biomedical literature
Measurement: association by text-mining

Genes (548):
HBG2, EPOR, CSF2, NFE2, SPTB, IL3, KLF1, JAK2, EPO, ITGA2B, CD34, NPTN, TAL1, MAFK, ITGB3, FECH, NPRL3, GTF2B, PDCD5, HBQ1, IL5, GATA1, PF4, CSF2RA, FEN1,
HBB, RPS5, CHERP, THPO, RAB8A, MPL, CPOX, HBD, PRM3, SPI1, MYB, IL13, FES, EDRF1, IL5RA, MYEOV, DNAH8, JAK1, HADHB, SLC25A37, SPTA1, TP53, ABCB10, ALAS2, DLX4,
TFRC, EFR3A, FUT1, KITLG, BCL2L1, IL3RA, HRAS, TRIM24, HCK, FN1, GYPE, GP9, ZHX2, ART4, ZNF277, ANXA5, HNRNPA1, LMO2, UBE2O, JUN, TF, HOXB6, SRC, PPOX, STAT3,
EGR1, HBE1, GATA2, CBFB, HADHA, NPY, EIF2S1, NFE2L1, BAX, CNTF, F3, ETS1, SLC25A26, MYC, VWF, SPR, JAK3, STAT1, HOXB5, AKT1, DAXX, CD33, TKTL1, CREB1, NUDC,
TGFB1, HMBS, LYN, ERVW-1, AHSP, PIAS1, KRAS, CRKL, LGALS4, HBZ, ABCB1, ETS2, FOS, ALAS1, CDK2, FCGR2A, PKMYT1, CDKN1A, ABCB6, ADRA2A, ARAF, TKTL2, GRB2, ZFPM1, HOXD3,
HDAC9, CASP3, CBY1, B3GAT1, KIT, IGSF11, PIM1, HBA1, FSD1, ADCY2, APEH, TNF, HOXB7, ITGA5, CLK3, PRDX6, DUSP14, HBA2, HDAC2, TRMU, HDAC1, ART3, CBL, TBXA2R, IL11,
MEIS1, IL4, RHBDF1, TCF12, ARAP1, NIM1K, CDK4, IL4R, MAGEA1, PRM1, SBDS, NUSAP1, CA1, SPRYD3, IGF2, LRG1, RPL35A, ALOX12, SRRM1, IL2, AKAP12, GTF2I, NUP153, CDT1, TYK2,
MAF, OPRPN, ABL1, IFI16, MAPK8, RNPS1, ELOA, ZNF83, IFNB1, TACSTD2, IFT57, IL10RA, HDAC8, PAH, GNAQ, RASA3, IL9R, ULBP2, HSF2, MGAM, MECOM, SLC20A2, TESC, PTBP3, KDR,
HEMGN, BCAM, JUND, F2R, ZNF521, RPS19, MAGOH, DOCK4, ENGASE, LGSN, SEBOX, RETREG1, NOP2, PTGIR, HNRNPA3, SETD2, NRAS, BANF1, PTPN11, CD9, MAGOHB, BCL11A, HSPA4, DUSP12, GYPA,
CSAG2, CSAG3, CD36, GBP2, CD79A, TCF3, ABCB7, CCND1, APBB1IP, CENPA, SDHAF2, TFCP2, CPA6, GARS1, ANK1, RPP21, CDC6, CRIP2, TERT, USF1, CDK6, FOXB1, LCTL, MAP3K20, LINC00207,
MYCL, FLT3, STAT6, TEK, MNX1, LIG3, HOXB1, TP53AIP1, IL9, GP5, PDE3A, DEPTOR, RUNX1, PPBP, PF4V1, MLF1, CD4, DHFR, GPX7, CDA, PHF12, PARP1, PRKAA1, HOXC13, SPN,
ABCB4, RGS14, HELT, TGM1, MIRLET7D, CLK1, SP1, CYP27B1, TGFB2, DUSP8, GET1, FUT3, BCL2, TFPI, ICAM4, ALOX5AP, OSM, POLDIP3, EPB41, IL6, H2AC8, H2AC4, SRGN, LIG1, GLB1,
CD38, GSTA3, SESN2, IFNA1, KCNH6, GSTA4, RAP1A, PCMT1, GSTA2, GPC4, TIAL1, TNFRSF1B, GSTA1, SMARCA5, UROD, EEF1A1P6, TM4SF1, NXF1, CSNK2A1, PDCD10, GNAZ, ELF4, IL34, MT2A, GSTP1,
POLD1, SCARB2, RGS10, PCBP1, ZNF85, RPS27A, ELANE, ADD3, SUB1, MAP4K2, ITGA4, GAGE1, HCFC1, SOCS3, PI3, E2F4, KCNN4, DNMT3B, CILK1, PBX2, CBX3, P2RY2, PDGFA, MXD4, MAFG,
USF2, TNFAIP2, GNA15, GNA11, GATA3, EPM2A, MRPL58, WAS, NAAA, CSK, CCND2, PCBP2, CBFA2T3, MMD, NFYB, HMGB1, TOP1, LAMA4, KLF10, HOXB9, PTGER3, H1-0, KAT2B, GP6, PRNP,
HDAC3, GAGE12I, CCNC, RAN, RCOR1, PRIM1, SCARB1, PLEK, FUT5, FUT2, ADNP, ADD2, CES1, MECP2, BAGE2, TEAD2, RELB, S1PR4, TBXAS1, HSPH1, RPL29, H3-3B, H3-3A, BCL2L11, EIF6,
CCNH, ODC1, LIFR, RBM3, MAGEA3, CTF1, GP1BA, ANK2, RAP2B, NFYA, HES1, ATP11A, NALF2, DR1, NDUFA5, DHPS, FBLN2, CSN3, KDELR1, PDGFB, CIRBP, MIR203A, LY6E, PKP1, PRDM2,
CCNB2, AFM, DMD, CREBBP, FUT6, HOXB8, FTL, TKT, PRMT1, FTH1, SPG7, NDUFB9, MELTF, PRM2, DFFB, ELAVL2, STING1, PYY, RBBP9, RB1, ACO1, TGM2, ABO, SKI, CENPB,
RAB1A, DDIT4, ZC3H12D, H2AC19, TNFSF10, H2AC18, DUSP5, HHIP, STAT5B, TPRG1L, CDK11A, PTGS2, WNK1, PXN, H2AC20, RAP1B, COX4I1, HDAC5, KRIT1, HSP90AA1, CCM2, P2RX7, BCL2A1, BCL6B, GMNN,
ADCY7, KDM1A, CAST, CXCL12, WRN, ATP5PO, IGHV3-30, ACP2, SRSF2, STAT5A, HPD, SH2B3, F12, SP100, KLK6, IL2RA, SP3, TFR2, MTA1, LIMK1, AQP1, FBLN1, H3-7, CUX1, LPAR2,
CNTFR, RBSN, PARK7, CDK7, MICB, CD14, BIRC3, PDCD4, GPR15, ICAM1, RNASEH2A, SLC25A3, F7, CFI, BOC, TXNL1, PLCG2, SNORA29, STMN1, PTPN1, PGD, ACHE, THBS4, ERG, ULBP1,
IL10, H2AC7, H2AC14, ADD1, H2AC12, H2AJ, MEGF6, REST, MACROH2A2, IRF1, H2AC17, H2AB1, H2AZ2, LRBA, H2AB2, H2AC11, GLIS2, ARHGAP1, ISG20, CDK9, TXN, PCSK6, FCGR1A
